Organism: Mus musculus
Source: miEAA, miRTarBase mature

microRNAs (19):
mmu-miR-466a-5p, mmu-miR-1187, mmu-miR-467f, mmu-miR-362-3p, mmu-miR-340-5p, mmu-miR-466e-5p, mmu-miR-1198-5p, mmu-miR-466p-5p, mmu-miR-425-5p, mmu-miR-466d-5p, mmu-miR-511-3p, mmu-miR-466f-3p, mmu-miR-466i-3p, mmu-miR-669f-3p, mmu-miR-466k, mmu-miR-466l-5p, mmu-miR-466i-5p, mmu-miR-335-3p, mmu-miR-329-3p

microRNA set: Appl1
